hsa-miR-23a-3p (part 1 of 3)
Homo sapiens, DIANA-TarBase v9

Targets supported by CLASH (2):
GRTP1, BCAP29

Targets supported by CLASH, HITS-CLIP (1):
GLE1

Targets supported by CLASH, HITS-CLIP, PAR-CLIP (2):
CSDE1 KDM3B

Targets supported by CLASH, HITS-CLIP, PAR-CLIP, qCLASH (8):
- RAD23B (RAD23 nucleotide excision repair protein B)
- MCFD2 (multiple coagulation factor deficiency 2, ER cargo receptor complex subunit)
- TUBB4B (tubulin beta 4B class IVb)
- SLC7A5 (solute carrier family 7 member 5)
- ZNF100 (zinc finger protein 100)
- GSPT1 (G1 to S phase transition 1)
- AKAP12 (A-kinase anchoring protein 12)
- TRIB1 (tribbles pseudokinase 1)

Targets supported by CLASH, HITS-CLIP, qCLASH (1):
- ZNF431 (zinc finger protein 431)

Targets supported by CLASH, PAR-CLIP (1):
- TXNL4A (thioredoxin like 4A)

Targets supported by CLASH, PAR-CLIP, qCLASH (1):
HSP90AA1

Targets supported by Chimeric fragments (4):
FAM168B KMT2E MTNAP1 PRIM1

Targets supported by Chimeric fragments, HITS-CLIP (6):
AKAP11, MAVS, MATR3, ALAS1, ZNF569, KDM6A

Targets supported by Chimeric fragments, HITS-CLIP, PAR-CLIP (11):
CCNT2, CDS2, CNOT8, FNBP1L, HAPSTR1, NFE2L2, PKIA, SLC38A1, SPTY2D1, SUB1, TMEM245

Targets supported by Chimeric fragments, HITS-CLIP, PAR-CLIP, qCLASH (5):
ATXN7L3B, YOD1, ZBTB33, NUCKS1, NUFIP2

Targets supported by Chimeric fragments, HITS-CLIP, qCLASH (1):
TOP2B

Targets supported by Chimeric fragments, PAR-CLIP (6):
MIS18A, ZNF217, BCL2, TUSC2, TNRC6A, C2orf69

Targets supported by ELISA (1):
- IFNG (interferon gamma)

Targets supported by HITS-CLIP (3553):
A1BG, AAAS, AACS, AAMDC, AARS2, AASDH, AASDHPPT, AASS, ABAT, ABCA5, ABCB7, ABCC8, ABCC9, ABCD4, ABCF2-H2BK1, ABHD10, ABHD2, ABLIM1, ABLIM2, ABLIM3, ABR, ACACB, ACAD10, ACAD9, ACAP3,
ACBD7, ACE, ACER3, ACO2, ACP2, ACSL1, ACSL4, ACSL5, ACSL6, ACTN2, ACTR10, ACTR3B, ACVR1B, ACVR1C, ACVR2A, ADA2, ADAM11, ADAM12, ADAM17, ADAM22, ADAM23, ADAMTS15, ADAMTS19, ADAMTS2, ADAMTS3,
ADAMTS6, ADAMTS9, ADAMTSL5, ADAT1, ADCY1, ADCY2, ADCY6, ADCYAP1R1, ADD2, ADGRB3, ADGRE5, ADGRF1, ADGRF5, ADGRG1, ADGRG2, ADGRL3, ADGRL4, ADGRV1, ADK, ADM, ADORA1, ADORA2B, ADRA2A, AFAP1, AFAP1L1,
AFF1, AFF2, AFF3, AFP, AFTPH, AGA, AGAP2, AGAP3, AGFG1, AGGF1, AGK, AGL, AGO4, AGPAT1, AGPS, AGTPBP1, AHCYL1, AIG1, AIMP1, AK6, AKAP1, AKAP6, AKIRIN2, AKR7A2, AKT3,
ALB, ALCAM, ALDH1L1, ALDH1L2, ALDH5A1, ALDH6A1, ALDH9A1, ALDOA, ALG10B, ALG12, ALKBH8, ALPL, ALS2, AMD1, AMER1, AMER2, AMFR, AMOT, AMPH, ANGEL1, ANGPTL5, ANK2, ANK3, ANKDD1A, ANKFY1,
ANKHD1, ANKIB1, ANKMY1, ANKRA2, ANKRD13C, ANKRD13D, ANKRD18A, ANKRD26, ANKRD36, ANKRD36C, ANKRD39, ANKRD44, ANKRD46, ANKS1B, ANO4, ANO8, ANPEP, ANTXR1, ANTXR2, ANXA6, AOPEP, AP1M1, AP1M2, AP2A2, AP3M2,
AP4E1, AP4M1, AP5M1, APBA1, APBB1, APBB2, APCDD1, API5, APLP1, APOBEC2, APOBR, APOLD1, APPBP2, AQP4, AR, ARAF, ARAP2, ARF4, ARF6, ARFGAP3, ARFIP1, ARG2, ARHGAP1, ARHGAP11A-SCG5, ARHGAP20,
ARHGAP21, ARHGAP31, ARHGAP32, ARHGDIB, ARHGEF10L, ARHGEF12, ARHGEF28, ARHGEF4, ARHGEF40, ARHGEF9, ARID2, ARID5B, ARK2C, ARL14EP, ARL15, ARL2-SNX15, ARL2BP, ARL3, ARL4A, ARL8A, ARLN, ARMC10, ARMC8, ARMCX1, ARMCX2,
ARMCX3, ARNT, ARNT2, ARPC1B, ARPC5L, ARPIN, ARPIN-AP3S2, ARPP21, ARSB, ARSJ, ARSK, ASB1, ASB13, ASB14, ASCC1, ASCC3, ASPNAT, ASS1, ASTE1, ASTN2, ASXL3, ATAD1, ATAD2B, ATG12, ATG2A,
ATG2B, ATG4B, ATL1, ATL2, ATL3, ATMIN, ATP10D, ATP11B, ATP13A1, ATP1A3, ATP1B2, ATP2A1, ATP2B1, ATP2B2, ATP2B3, ATP2C1, ATP5MK, ATP5PO, ATP6AP1, ATP6V0D2, ATP6V1A, ATP6V1E1, ATP6V1G2-DDX39B, ATP8A1, ATP8A2,
ATP8B1, ATP8B4, ATP9A, ATP9B, ATR, ATRNL1, ATXN2, ATXN7, AUH, AUTS2, AXIN1, AXIN2, AZI2, B3GALNT1, B3GALNT2, B3GALT1, B3GALT5, B3GAT3, B3GNT2, B4GALT2, B4GALT3, B4GALT5, B4GALT6, BABAM1, BACH1,
BACH2, BAG3, BAIAP3, BANP, BBS1, BBS10, BBS7, BBX, BCAN, BCKDHB, BCL11B, BCL2L2-PABPN1, BCL6, BCLAF1, BDKRB2, BEND6, BEX4, BEX5, BHLHE22, BICD1, BICD2, BICRAL, BIN1, BIRC2, BIRC3,
BIVM, BIVM-ERCC5, BLOC1S1, BLOC1S5, BLOC1S5-TXNDC5, BLVRB, BLZF1, BMAL1, BMAL2, BMP5, BMPR1B, BMPR2, BNC1, BORCS5, BORCS7, BPNT1, BRCA1, BRD1, BRD10, BRD4, BRD8, BRF1, BRI3BP, BRMS1, BRMS1L,
BSN, BTBD10, BTBD6, BTBD8, BTBD9, BTF3L4, BTN3A3, BUB1, BUB3, C17orf113, C17orf58, C1GALT1C1, C1orf115, C1orf21, C1QL2, C1QL3, C1QTNF4, C1S, C21orf91, C2CD3, C2CD4C, C3orf18, C3orf70, C3orf80, C4orf33,
C5orf22, C5orf24, C8orf44-SGK3, C8orf82, C9orf72, CA2, CA8, CAAP1, CABLES1, CACNA1A, CACNA1B, CACNA1C, CACNA1S, CACNA2D1, CACNA2D3, CACNB2, CACNB4, CADM2, CADM3, CADPS, CALCOCO2, CALCRL, CALM1, CAMK2A, CAMK2D,
CAMKK1, CAMSAP2, CAP1, CAP2, CAPN15, CAPN7, CARMIL1, CARNS1, CASD1, CASP1, CASP2, CASTOR1, CASTOR2, CAT, CBFA2T3, CBLB, CBLN1, CCDC110, CCDC134, CCDC15, CCDC159, CCDC167, CCDC171, CCDC186, CCDC25,
CCDC28A, CCDC34, CCDC6, CCDC66, CCDC71, CCDC71L, CCDC80, CCDC82, CCDC85A, CCDC91, CCN2, CCNA1, CCNB2, CCND2, CCNH, CCNK, CCNY, CCNYL1, CCP110, CCSAP, CCSER1, CCZ1, CD163, CD163L1, CD164,
CD300A, CD59, CD99, CDADC1, CDC37L1, CDC40, CDC42BPA, CDH10, CDH11, CDH12, CDH16, CDH20, CDH22, CDH4, CDH6, CDIN1, CDIPT, CDK1, CDK14, CDK19, CDK2, CDK6, CDKL2, CDKL3, CDKL5,
CDKN2AIP, CDON, CECR2, CELA2A, CELF2, CEMIP, CENPB, CENPI, CENPO, CENPQ, CENPT, CENPV, CEP135, CEP170, CEP20, CEP250, CEP41, CEP43, CEP44, CEP55, CEP57L1, CEP68, CEP70, CEP85L, CEP95,
CEP97, CERK, CERS4, CERT1, CES2, CETN3, CFAP251, CFAP44, CFAP69, CFAP97, CFB, CFH, CHD1, CHEK1, CHGB, CHKA, CHL1, CHML, CHMP1B, CHMP4A, CHPT1, CHRM3, CHRNA5, CHST11, CHST15,
CHST2, CHSY1, CHSY3, CIAO1, CIAO3, CILP, CIP2A, CIPC, CIRSR, CISH, CKLF, CKLF-CMTM1, CKM, CKMT2, CLASP1, CLCN4, CLCN7, CLHC1, CLIC4, CLIC6, CLIP1, CLMP, CLOCK, CLP1, CLPTM1L,
CLPX, CLSTN2, CLTCL1, CLVS2, CMAS, CMKLR2, CMTM4, CNN3, CNOT4, CNOT6L, CNR1, CNST, CNTN1, CNTN2, CNTN3, CNTN5, CNTNAP2, CNTNAP4, CNTNAP5, COBL, COBLL1, COG6, COIL, COL12A1, COL14A1,
COL15A1, COL1A1, COL27A1, COL4A1, COL4A4, COL5A1, COL5A2, COL5A3, COL6A3, COL8A1, COLGALT2, COMMD5, COMMD7, COMP, COMT, COPS4, COPS8, COQ3, COQ6, CORO1A, CORO1B, CORO2A, CORO2B, COX14, COXFA4,
CPA2, CPA4, CPB1, CPD, CPEB3, CPLANE1, CPNE5, CPNE6, CPNE8, CPPED1, CPSF2, CPSF3, CRACD, CRACDL, CRAMP1, CRB1, CRBN, CREB3L4, CREG2, CRELD1, CREM, CRIP2, CRIPT, CRTAC1, CRY1,
CSE1L, CSGALNACT2, CSMD1, CSMD2, CSMD3, CSRNP3, CSRP2, CSRP3, CSTF1, CSTF2, CSTPP1, CTBP2, CTDP1, CTDSPL2, CTHRC1, CTIF, CTNNB1, CTNNBIP1, CTNND2, CTNS, CTSB, CTSF, CTSH, CTSS, CTTNBP2NL,
CTXN3, CUEDC1, CUL3, CUL7, CUZD1, CWF19L2, CX3CL1, CX3CR1, CXCL14, CXCL8, CXXC5, CYB561A3, CYB561D1, CYBB, CYBRD1, CYFIP1, CYP20A1, CYP2R1, CYP2U1, CYP4V2, CYRIA, CZIB, D2HGDH, DAAM1, DACH1,
DAG1, DAPK1, DARS1, DARS2, DBNDD2, DCAF10, DCAF8, DCC, DCDC2, DCHS1, DCHS2, DCLRE1B, DCN, DCPH1, DCTN1, DCTN6, DCUN1D1, DCUN1D5, DCX, DDB1, DDHD1, DDHD2, DDIT3, DDX1, DDX20,
DDX25, DDX28, DDX39A, DDX3Y, DDX42, DDX46, DDX50, DDX52, DENND10, DENND11, DENND1A, DENND1B, DENND2B, DENND2C, DENND4A, DENND4C, DENND6B, DENR, DEPDC1B, DERA, DERPC, DFFA, DGKB, DGKE, DGKI,
DHCR7, DHRS1, DHRS2, DHTKD1, DHX29, DHX30, DHX34, DHX35, DHX36, DHX40, DHX8, DIAPH3, DIP2A, DIP2C, DIPK1A, DIRAS1, DIRAS2, DIS3L, DIS3L2, DIXDC1, DLC1, DLD, DLG2, DLG4, DLGAP2,
DLST, DLX1, DMTN, DMXL1, DNAAF11, DNAAF5, DNAAF9, DNAH1, DNAH10, DNAH5, DNAH6, DNAH7, DNAI1, DNAI4, DNAJA1, DNAJC10, DNAJC11, DNAJC13, DNAJC16, DNAJC18, DNAJC5G, DNAJC6, DNAJC7, DNER, DNM1L,
DNM2, DNM3, DNMT1, DOCK1, DOCK8, DOK5, DONSON, DOP1A, DOP1B, DPF3, DPP8, DPY19L1, DPY19L3, DPY19L4, DPYD, DPYSL2, DPYSL3, DPYSL4, DRAM2, DRG2, DROSHA, DRP2, DSCAM, DSCAML1, DSEL,
DSTN, DTD1, DTNA, DTWD1, DTX3, DUS1L, DUS2, DUS4L-BCAP29, DUSP14, DUSP3, DVL2, DYNC1I1, DYNC1LI2, DZIP1, DZIP3, E2F2, E2F3, EAF1, EBF1, EBF3, ECD, ECPAS, ECT2, EDC3, EDC4,
EDNRB, EEF1A2, EEF1AKMT2, EEF1AKMT4, EFCAB11, EFEMP1, EFHD1, EFL1, EFR3B, EFTUD2, EGFL7, EGLN1, EGR3, EHF, EIF1AX, EIF2AK3, EIF3CL, EIF3H, EIF4A3, ELAPOR1, ELAPOR2, ELF2, ELF3, ELF4, ELK4,
ELMO3, ELMOD1, ELMOD2, ELOA, ELOB, ELOVL4, ELOVL7, ELP1, EMC1, EMG1, EMILIN2, EML1, EML2, EML4, EML5, ENAH, ENC1, ENO1, ENO2, ENOPH1, ENPP1, ENPP2, ENPP4, ENPP5, ENSG00000167774,
ENSG00000173366, ENSG00000188223, ENSG00000196826, ENSG00000203546, ENSG00000213204, ENSG00000241489, ENSG00000244255, ENSG00000248751, ENSG00000249209, ENSG00000249773, ENSG00000250264, ENSG00000250644, ENSG00000254553, ENSG00000254673, ENSG00000255330, ENSG00000255508, ENSG00000256349, ENSG00000256825, ENSG00000256861, ENSG00000256950, ENSG00000257921, ENSG00000258311, ENSG00000258465, ENSG00000258539, ENSG00000258653,
ENSG00000258790, ENSG00000260170, ENSG00000260371, ENSG00000260537, ENSG00000260643, ENSG00000261611, ENSG00000261732, ENSG00000262660, ENSG00000264058, ENSG00000264187, ENSG00000264813, ENSG00000266076, ENSG00000266086, ENSG00000267022, ENSG00000267318, ENSG00000267561, ENSG00000267699, ENSG00000268083, ENSG00000268361, ENSG00000268643, ENSG00000268797, ENSG00000269307, ENSG00000269403, ENSG00000269693, ENSG00000269755,
ENSG00000271741, ENSG00000272410, ENSG00000272442, ENSG00000272617, ENSG00000272772, ENSG00000272822, ENSG00000272897, ENSG00000273167, ENSG00000273217, ENSG00000273398, ENSG00000275163, ENSG00000276302, ENSG00000280893, ENSG00000282034, ENSG00000282218, ENSG00000283149, ENSG00000283189, ENSG00000283201, ENSG00000283563, ENSG00000283761, ENSG00000283765, ENSG00000283782, ENSG00000284341, ENSG00000284431, ENSG00000284461,
ENSG00000284512, ENSG00000284776, ENSG00000284820, ENSG00000284946, ENSG00000284952, ENSG00000284989, ENSG00000285253, ENSG00000285304, ENSG00000285382, ENSG00000285505, ENSG00000285791, ENSG00000285854, ENSG00000285897, ENSG00000285901, ENSG00000285943, ENSG00000286098, ENSG00000286132, ENSG00000286165, ENSG00000286235, ENSG00000286268, ENSG00000287694, ENSG00000287856, ENSG00000288550, ENSG00000288564, ENSG00000288674,
ENSG00000288684, ENSG00000288699, ENSG00000288721, ENSG00000288725, ENSG00000288841, ENSG00000288894, ENSG00000289503, ENSG00000289517, ENSG00000289685, ENSG00000289690, ENSG00000289695, ENSG00000289697, ENSG00000289720, ENSG00000289763, ENSG00000290149, ENSG00000290180, ENSG00000290183, ENSG00000290230, ENSG00000290263, ENSG00000291239, ENTPD4, ENTPD6, EOMES, EP400, EPB41L2,
EPB41L3, EPC2, EPHA3, EPHA4, EPHA5, EPHA6, EPHA7, EPHB1, EPHB3, EPHB6, EPN2, EPS8, ERAP1, ERBB4, ERCC1, ERCC5, ERCC6L2, ERG, ERGIC2, ERICH3, ERLIN1, ERLIN2, ERMAP, ERMARD, ERMN,
ERMP1, ERO1B, ERP29, ERP44, ESR1, ESRRG, ESYT2, ETFB, ETNPPL, ETV1, EVC, EVC2, EVI2A, EXOC2, EXOC3, EXOC6B, EXOSC1, EXOSC10, EXOSC3, EXOSC4, EXOSC6, EXOSC8, EXTL1, F2R, FAABTP,
FAAH, FABP1, FABP7, FADD, FADS2, FAHD2B, FAM120AOS, FAM135B, FAM13B, FAM149A, FAM149B1, FAM169A, FAM171A2, FAM181A, FAM185A, FAM20C, FAM229B, FAM24B-CUZD1, FAM3C, FAM47E-STBD1, FAM76B, FAM8A1, FANCA, FANCB, FANCD2,
FANCI, FANCM, FAP, FASTKD5, FAT3, FAT4, FAXC, FBH1, FBLIM1, FBLN1, FBXL17, FBXO11, FBXO25, FBXO30, FBXO34, FBXO38, FBXO4, FBXO40, FBXO41, FBXO42, FBXO44, FBXO8, FBXW5, FBXW8, FCGBP,
FCHO2, FDX1, FEM1C, FER, FERMT2, FGD4, FGF1, FGF12, FGF13, FGF14, FGF7, FGFR2, FGFR3, FH, FHIP2A, FHIT, FHL5, FHOD1, FIG4, FIGNL2, FILIP1, FKBP4, FKBP5, FKTN, FLI1,
FLII, FLOT2, FLRT2, FLT1, FMN1, FMN2, FNDC4, FNDC5, FNDC7, FNIP2, FOLH1, FOLR2, FOSB, FOXA1, FOXC2, FOXF2, FOXN3, FOXO3, FOXO4, FOXP2, FOXQ1, FRAS1, FRAT1, FRAT2, FREM2,
FRK, FRMD4A, FRMD6, FRMD8, FRRS1L, FRS2, FRY, FRYL, FRZB, FST, FSTL4, FTSJ1, FUNDC1, FUNDC2, FURIN, FUT9, FXYD6-FXYD2, FYCO1, FYN, FZD3, FZD4, FZD7, G2E3, G6PD, GAA,
GAB1, GABARAPL1, GABBR2, GABPA, GABPB2, GABRA1, GABRA4, GABRB2, GABRB3, GABRD, GABRG1, GAD2, GADD45G, GALC, GALK1, GALK2, GALNT12, GALNT13, GALNT17, GALNT2, GALNT5, GALNT7, GALNT9, GAMT, GAP43,
GARNL3, GARRE1, GART, GAS2L3, GAS7, GATB, GBA2, GBE1, GBP3, GBX2, GCH1, GCSH, GDA, GDAP2, GDF10, GEMIN2, GEMIN4, GEMIN8, GEN1, GET1-SH3BGR, GFRA1, GFRA2, GGA2, GGT1, GHR,
GIGYF2, GIMAP1-GIMAP5, GIMAP4, GIMAP5, GIMAP7, GIN1, GINS1, GJA1, GK, GLCCI1, GLG1, GLI3, GLIPR1, GLIS2, GLIS3, GMCL1, GMEB1, GMPR2, GMPS, GNAI1, GNB4, GNG3, GNG7, GNPAT, GNPDA1,
GNPTAB, GOLGA8A, GOLGA8S, GOLM1, GOLM2, GON4L, GOPC, GORASP2, GOT1, GP2, GPAT3, GPATCH2L, GPBP1L1, GPC3, GPCPD1, GPD1, GPHN, GPM6A, GPN3, GPNMB, GPR12, GPR146, GPR151, GPR153, GPR176,
GPR180, GPR37, GPR63, GPRASP1, GPRASP2, GPRC5B, GPRIN1, GPS1, GPX1, GRB2, GRHPR, GRIA2, GRIA3, GRID1, GRID2, GRIN1, GRIN2A, GRIN2B, GRK6, GRM1, GRM3, GRM5, GRM7, GRM8, GRSF1,
GSAP, GSDME, GSK3A, GSS, GSTCD, GSTM3, GSTT2B, GTF2H1, GTF3A, GTF3C1, GTF3C2, GUCY1A1, GUF1, GXYLT1, GXYLT2, GZF1, H4C1, H4C11, H4C6, HABP4, HACD2, HADHA, HADHB, HARBI1, HAS2,
HAUS4, HBP1, HDAC4, HDAC9, HDC, HDDC2, HDGFL2, HDX, HEATR1, HEATR3, HEATR5B, HECA, HECTD2, HECTD4, HECW2, HEG1, HELZ2, HERC3, HERC4, HERPUD1, HES6, HEXIM1, HFE, HGS, HHIP,
HINFP, HINT3, HIP1R, HIPK3, HIVEP2, HJURP, HLA-A, HLA-B, HLA-E, HLA-F, HMBOX1, HMCN1, HMG20A, HMGB3, HMGXB3, HMOX1, HNRNPLL, HOMER1, HOXB6, HP, HPCA, HPSE, HRK, HS2ST1, HS3ST3B1,
HS3ST5, HS6ST3, HSCB, HSD17B7, HSPA14, HTR2A, HTRA1, IAH1, IARS1, IBTK, ICAM5, ICMT, ID4, IDH3B, IDNK, IDS, IER3IP1, IFI6, IFIH1, IFIT1, IFNAR2-IL10RB, IFT172, IFT27, IFT38, IFT52,
IFT54, IFT74, IGDCC3, IGFBP5, IGFBP6, IGFBPL1, IGIP, IGLON5, IGSF3, IHO1, IKBKB, IKZF5, IL17RD, IL18BP, IL1R1, IL6, ILDR2, ILK, IMMP1L, INA, INF2, ING1, INO80, INO80B-WBP1, INPP4B,
INPP5A, INPP5F, INSYN2B, INTS10, INTS2, INTS6, INTS7, INTU, IPO11, IPPK, IQSEC3, IRAG1, IRF2BP1, IRGQ, IRX2, ISCA1, ISCA2, ISLR, ITCH, ITGA1, ITGA2, ITGA7, ITGAE, ITGAV, ITGB4,
ITGBL1, ITIH5, ITM2B, ITPK1, ITPR1, ITPRIP, ITPRIPL2, ITSN1, IWS1, JADE1, JADE2, JAG1, JAGN1, JAK1, JAM2, JAM3, JARID2, JDP2, JKAMP, JMJD6, JMY, JPH1, KANK1, KANK2, KANSL3,
KAT14, KAT2B, KATNBL1, KAZALD1, KBTBD11, KBTBD11-OT1, KBTBD4, KBTBD7, KBTBD8, KCNA1, KCNB2, KCNC2, KCNC3, KCND2, KCND3, KCNH4, KCNH7, KCNIP4, KCNJ12, KCNJ2, KCNK1, KCNK10, KCNMA1, KCNMB4, KCNN2,
KCNQ3, KCNQ5, KCNRG, KCNS1, KCNS2, KCTD1, KCTD10, KCTD12, KCTD16, KDM1B, KDM4A, KDM4C, KDM5A, KDM5D, KDM6B, KDM8, KDR, KHDRBS3, KIAA0232, KIAA0586, KIAA0753, KIAA1191, KIAA1671, KICS2, KIF11,
KIF13B, KIF20B, KIF3A, KIF5A, KIF5B, KIF5C, KIFC1, KIRREL3, KIT, KITLG, KIZ, KLF12, KLF3, KLF7, KLF9, KLHDC2, KLHL2, KLHL23, KLHL24, KLHL29, KLHL32, KLHL41, KLK6, KMO, KMT5C,
KNDC1, KNL1, KPNA3, KRT10, KRT17, KRT34, KSR2, KTN1, KYAT1, L1CAM, L3MBTL2, LAMA2, LAMA4, LAMA5, LAMTOR3, LANCL1, LANCL2, LANCL3, LAPTM5, LARGE1, LARP7, LARS1, LARS2, LATS1, LCA5L,
LCORL, LDB1, LDB2, LDB3, LEPR, LEPROTL1, LGALS8, LGALSL, LGI1, LHFPL5, LHFPL6, LIFR, LIG3, LIMCH1, LIMK2, LIN52, LIN7A, LINGO2, LIPA, LIPG, LIPH, LMBR1, LMBRD1, LMBRD2, LMCD1,
LMF1, LMO4, LMO7, LMTK3, LNX1, LOC122539214, LOC127903862, LOC128092252, LOC128125822, LONP2, LONRF2, LONRF3, LPAR1, LPCAT1, LPCAT2, LPCAT4, LPGAT1, LRBA, LRFN5, LRGUK, LRIG1, LRIG2, LRIG3, LRP1B, LRP2,
LRP4, LRP8, LRRC17, LRRC2, LRRC27, LRRC34, LRRC4, LRRC49, LRRC4C, LRRC57, LRRC7, LRRC75B, LRRC8D, LRRCC1, LRRN1, LRRTM2, LRRTM3, LRRTM4, LRTM2, LSM11, LSM5, LSS, LTBP1, LUC7L, LUM,
LURAP1, LY6G5C, LYPD1, LYPD3, LYRM7, LYZ, LZTS3, MADD, MAG, MAGED2, MAGEE1, MAGI1, MAGI2, MAGI3, MAGT1, MAN1A1, MAN1A2, MAN1B1, MAN2A1, MAN2A2, MAN2C1, MANBA, MANEAL, MANSC1, MAOA,
MAOB, MAP1A, MAP1LC3B, MAP2, MAP2K1, MAP2K3, MAP2K4, MAP2K6, MAP3K1, MAP3K12, MAP3K4, MAP3K7, MAP3K8, MAP6D1, MAP7, MAP7D2, MAP9, MAPK10, MAPK14, MAPK1IP1L, MAPK8IP1, MAPK9, MAPKBP1, MAPRE2, MAPRE3,
MAPT, MARCHF1, MARCHF2, MARCHF5, MARCHF6, MARCHF8, MARF1, MARK1, MARS2, MAST4, MASTL, MATN3, MBD5, MBLAC2, MBNL2, MBOAT2, MBTD1, MBTPS2, MCF2, MCM6, MCM8, MCMBP, MCPH1, MCTP1, MCTP2,
MCTS1, MDFI, MDFIC, MDGA2, MDM4, ME1, ME3, MECOM, MED10, MED12L, MED20, MED23, MED25, MED7, MEF2A, MEF2C, MEGF8, MEIS1, MEIS2, MEN1, MERTK, MESP1, METTL14, METTL5, METTL9,
MEX3A, MFGE8, MFHAS1, MFN1, MGAT2, MGAT4A, MGAT4C, MGAT5B, MGME1, MICAL2, MICU1, MICU2, MICU3, MIEF2, MIF, MIGA1, MILR1, MIMS2, MINDY3, MINK1, MINPP1, MIOS, MIS12, MIS18BP1, MITD1,
MKKS, MKRN1, MKX, MLEC, MLH3, MLLT3, MLPH, MMAA, MMP16, MMP3, MMUT, MNAT1, MNT, MOAP1, MOB3B, MOBP, MOCOS, MORC3, MORF4L1, MOSPD2, MOXD1, MPC2, MPHOSPH8, MPHOSPH9, MPND,
MPP1, MPPE1, MRAS, MRC1, MRE11, MRNIP, MROH7-TTC4, MRPL12, MRPL16, MRPL22, MRPL28, MRPL33, MRPL39, MRPL45, MRPS14, MRPS17, MRPS18A, MRPS30, MRPS31, MRPS33, MRS2, MSANTD3, MSANTD3-TMEFF1, MSANTD7, MSH3,
MSI1, MSLN, MSRB3, MT1M, MT3, MTCL3, MTHFS, MTIF3, MTMR10, MTMR11, MTMR12, MTMR3, MTMR7, MTREX, MTRFR, MTSS1, MVK, MX1, MYADML2, MYCN, MYCT1, MYEF2, MYL9, MYLIP, MYLK4,
MYO16, MYO18B, MYO1A, MYO1B, MYO1D, MYO5B, MYO5C, MYO6, MYOM1, MYOM2, MYPOP, MYRIP, MYZAP, N4BP2, N4BP2L2, N4BP3, NAA30, NAA35, NAA80, NAALAD2, NADSYN1, NALCN, NALF1, NAP1L3, NAPEPLD,
NAT9, NAV2, NBAS, NBEA, NBEAL1, NBN, NBR1, NCAM1, NCAM2, NCAN, NCAPD2, NCBP1, NCBP2, NCBP3, NCDN, NCK2, NCLN, NCOA1, NCOA4, NCOR1, NCR3LG1, NDC80, NDRG2, NDRG3, NDRG4,
NDUFA10, NDUFA12, NDUFA8, NDUFAF4, NDUFAF6, NDUFAF7, NDUFS8, NDUFV2, NECAB1, NECTIN2, NECTIN4, NEDD4, NEDD4L, NEDD9, NEFH, NEGR1, NEK7, NELFB, NELL1, NELL2, NETO1, NETO2, NEURL1, NEUROG2, NEXMIF,
NFIL3, NFKB1, NFKBIZ, NFXL1, NFYB, NHS, NICN1, NIPA1, NIPAL3, NIPSNAP2, NKAIN2, NKIRAS1, NKTR, NLGN1, NLGN4X, NME7, NNMT, NNT, NOA1, NOAZFP, NOD2, NOL11, NOL4, NOL8, NOMO3,
NOTCH1, NOTCH2NLC, NOVA1, NOVA2, NPC1, NPC1L1, NPHP3, NPHP3-ACAD11, NPNT, NPTX2, NPTXR, NR1D1, NR2C1, NR2F1, NR3C2, NRAP, NRARP, NRAS, NRCAM, NRG3, NRN1L, NRP1, NRXN1, NRXN3, NSG1,
NSL1, NSMAF, NSUN2, NSUN6, NSUN7, NT5DC1, NT5DC3, NTAN1, NTM, NTN4, NTNG1, NTPCR, NTRK3, NUAK1, NUBPL, NUCB2, NUDCD2, NUDT11, NUDT12, NUDT15, NUDT16, NUDT4, NUP133, NUP160, NUP210L,
NUP62, NUP85, NUP93, NUS1, NUSAP1, NWD2, NXF1, NXPE3, NYAP2, NYNRIN, OAF, OAS2, OAZ2, OBSCN, OBSL1, OCIAD1, ODF2L, OGA, OGDH, OGFOD2, OGFRL1, OGT, OLA1, OLFM3, OPA1,
OPCML, OPTN, ORC2, ORC5, ORMDL3, OSBPL10, OSBPL11, OSBPL1A, OSBPL3, OSBPL6, OSTC, OXCT1, OXR1, OXSR1, OXTR, P2RX7, P2RY12, P2RY2, P3R3URF-PIK3R3, P4HTM, PABIR1, PACSIN1, PAG1, PAIP1, PAK3,
PAK5, PAK6, PALLD, PALM, PALM3, PALS1, PAM, PANX1, PAPOLG, PAPPA, PAPSS1, PARD3B, PARK7, PARP12, PARP4, PARP8, PARPBP, PATJ, PATZ1, PBK, PCBD2, PCBP3, PCDH1, PCDH11X, PCDH11Y,
PCDH17, PCDH19, PCDH9, PCDHA1, PCDHA10, PCDHA11, PCDHA12, PCDHA13, PCDHA2, PCDHA3, PCDHA4, PCDHA5, PCDHA6, PCDHA7, PCDHA8, PCDHA9, PCDHAC1, PCDHAC2, PCDHGA6, PCDHGC3, PCDHGC4, PCDHGC5, PCED1A, PCGF1, PCGF2,
PCID2, PCLO, PCMT1, PCNT, PCNX1, PCNX2, PCOLCE, PCP4L1, PCSK1, PCSK1N, PCSK2, PCYOX1, PCYOX1L, PCYT2, PDCD11, PDCD4, PDE10A, PDE1A, PDE1B, PDE2A, PDE3B, PDE4A, PDE4D, PDE7B, PDE8A,
PDF, PDGFC, PDGFD, PDGFRA, PDGFRB, PDHA1, PDIK1L, PDK1, PDK3, PDK4, PDLIM1, PDLIM3, PDLIM5, PDPK1, PDPN, PDPR, PDS5A, PDS5B, PDXP, PEA15, PEAK1, PEG3, PELI1, PER3, PET117,
PEX1, PEX19, PEX5, PEX5L, PFKFB2, PFKL, PFKM, PGAM1, PGAM4, PGAP1, PGAP4, PGK2, PGM2L1, PGR, PGRMC2, PHACTR1, PHACTR3, PHAX, PHB1, PHC2, PHETA1, PHF12, PHF2, PHF3, PHKB,
PHLPP1, PHPT1, PI15, PI4K2B, PI4KA, PIAS1, PIAS2, PIEZO2, PIGF, PIGG, PIGL, PIGM, PIGX, PIGY, PIK3C2B, PIK3CB, PIK3CG, PIKFYVE, PIN1, PIP, PIP4K2A, PIP4K2C, PITPNC1, PJA1, PJA2,
PKD1, PKD2, PKHD1, PKNOX1, PKP4, PLAA, PLAAT3, PLAG1, PLCB4, PLCD3, PLCE1, PLCG1, PLCXD3, PLEKHA1, PLEKHA2, PLEKHA6, PLEKHA7, PLEKHG5, PLK3, PLPBP, PLPP1, PLPP2, PLRG1, PLS3, PLTP,
PLXNA2, PLXNA3, PLXNA4, PLXNB1, PMEPA1, PMP2, PMPCA, PNMA8A, PNN, PNO1, PNPO, POC1A, PODXL, POFUT1, POLA1, POLE, POLG, POLH, POLL, POLQ, POLR2B, POLR2G, POLR2K, POLR3E, POLR3G,
POLR3K, POMZP3, POP1, POSTN, POT1, PPA2, PPARG, PPFIA2, PPFIBP1, PPHLN1, PPIAL4D, PPIG, PPIL2, PPM1L, PPP1R12B, PPP1R16B, PPP1R18, PPP1R2, PPP1R3B, PPP1R9A, PPP2R2A, PPP2R2D, PPP2R3A, PPP2R5E, PPP3CB,
PPP3R1, PPP4R1, PPP4R3B, PPP4R4, PPP6R3, PRAG1, PRCP, PRDM1, PRDM15, PRDM16, PRDM4, PRDM5, PRDX5, PREP, PREX1, PRICKLE1, PRICKLE2, PRICKLE3, PRIMPOL, PRKAR2A, PRKAR2B, PRKCA, PRKCB, PRKCE, PRKCG,
PRKRIP1, PRMT2, PRMT7, PRMT9, PROK2, PRORP, PROSER3, PROX1, PRPF39, PRPF4, PRPF40A, PRPH2, PRPS2, PRR5, PRRC1, PRRC2B, PRRG1, PRRG3, PRRT2, PRSS12, PRSS16, PRTG, PRUNE2, PRXL2A, PRXL2C,
PSD, PSG1, PSG2, PSG5, PSIP1, PSKH1, PSMA1, PSMA3, PSMA5, PSMA6, PSMB1, PSMC5, PSMD12, PSMD13, PSMD9, PSME1, PSME3, PSPC1, PTCD3, PTCHD1, PTCHD4, PTGDS, PTGER4, PTGFRN, PTGR2,
PTGR3, PTGS1, PTK2, PTK2B, PTP4A1, PTPDC1, PTPN12, PTPN13, PTPN14, PTPN18, PTPN4, PTPN9, PTPRA, PTPRB, PTPRC, PTPRD, PTPRG, PTPRM, PTPRN, PTPRN2, PTPRT, PTPRZ1, PUS7L, PVALB, PWP1,
PXK, PYCR3, PYGO1, QNG1, QPCT, QRSL1, QSOX1, QSOX2, QTMAN, R3HCC1L, R3HDM1, RAB12, RAB1A, RAB30, RAB32, RAB33B, RAB39A, RAB39B, RAB3C, RAB3GAP2, RAB3IP, RAB40C, RAB4B-EGLN2, RAB5A, RAB5IF,
RAB8A, RAB9A, RAB9B, RABEP1, RABGAP1, RABGAP1L, RABGEF1, RABGGTA, RABGGTB, RABIF, RACK1, RAD51, RAD51B, RAD51C, RAI1, RAI14, RALBP1, RALGAPA2, RALGPS1, RALYL, RAMACL, RAMP1, RANBP3, RANBP6, RAP1A,
RAP1GAP2, RAP1GDS1, RAPGEF4, RAPGEF5, RAPGEF6, RAPGEFL1, RASA1, RASAL1, RASAL2, RASD1, RASGEF1A, RASGEF1B, RASGRF2, RASGRP2, RASL10B, RASSF2, RAVER2, RBAK, RBBP4, RBBP6, RBBP9, RBCK1, RBFOX1, RBL1, RBM10,
RBM23, RBM24, RBM27-POU4F3, RBM28, RBM4, RBM4B, RBMS1, RBMS3, RCBTB1, RCBTB2, RCL1, RCOR2, RCOR3, RDH10, RECK, RECQL, REEP1, RELL1, RELN, REPIN1, REPS1, REPS2, RESF1, RET, RETSAT,
REV1, REV3L, REXO2, REXO4, RFC2, RFC3, RFFL, RFK, RFWD3, RFX3, RFX6, RGL1, RGMA, RGMB, RGS17, RGS5, RHEB, RHOBTB1, RHOT1, RIC8B, RIF1, RIMKLA, RIMS2, RIMS3, RIMS4,
RIN2, RIN3, RIOK3, RIOX1, RIPK2, RIT1, RMI1, RMP24, RMP64, RNASE6, RNASEL, RND3, RNF114, RNF128, RNF138, RNF14, RNF141, RNF144B, RNF146, RNF149, RNF150, RNF152, RNF166, RNF168, RNF182,
RNF217, RNF31, RNF44, RNF7, ROBO1, ROBO2, ROCK1, ROGDI, RORB, ROS1, RP2, RPA2, RPGR, RPH3A, RPL23A, RPL32, RPL36A, RPL36A-HNRNPH2, RPP14, RPP25L, RPP30, RPP40, RPS10-NUDT3, RPS15A, RPS19BP1,
RPS27A, RPS6KA2, RPS6KA3, RPS6KA5, RPS6KC1, RPSA, RPTOR, RRAGC, RRAGD, RRBP1, RRM2B, RRN3, RRP8, RSAD1, RSBN1, RSPO2, RSPO3, RSPRY1, RSRP1, RTEL1-TNFRSF6B, RTF1, RTKN2, RTL10, RTN1, RTN4IP1
